GO term: protein serine/threonine/tyrosine kinase activity
Species: Caenorhabditis elegans
Database: Gene Ontology annotations
Description: Catalysis of the reactions: ATP + a protein serine = ADP + protein serine phosphate; ATP + a protein threonine = ADP + protein threonine phosphate; and ATP + a protein tyrosine = ADP + protein tyrosine phosphate.
Identifier: GO:0004712
Synonyms: dual-specificity kinase activity; dual-specificity protein kinase
Parent terms: is a protein kinase activity
Child terms with annotated genes: MAP kinase kinase activity (11)
Aspect: molecular function
Evidence codes: IDA direct assay; IEA electronic annotation

Genes annotated directly (6):
- C36B7.1 (dual-specificity kinase): enables, IEA
- mbk-1 (Dual specificity tyrosine-phosphorylation-regulated kinase mbk-1): enables, IEA
- mbk-2 (Dual specificity tyrosine-phosphorylation-regulated kinase mbk-2): enables, IEA
- mek-2 (Dual specificity mitogen-activated protein kinase kinase mek-2): enables, IDA PMID:7729690; IEA
- nsy-1 (Mitogen-activated protein kinase kinase kinase nsy-1;mitogen-activated protein kinase kinase kinase): enables, IDA (has input sek-1) PMID:11751572
- sek-1 (Dual specificity mitogen-activated protein kinase kinase sek-1): enables, IDA PMID:11751572

Further genes annotated to more specific terms (9):
strd-1, sek-3, sek-5, mek-5, sek-6, mek-1, sek-4, mkk-4, jkk-1
